positive regulation of blood vessel endothelial cell migration (GO:0043536)
Homo sapiens, miEAA, GO Annotations indirect mature

microRNAs (1087):
hsa-let-7a-2-3p, hsa-let-7a-5p, hsa-let-7b-5p, hsa-let-7c-5p, hsa-let-7d-5p, hsa-let-7e-5p, hsa-let-7f-5p, hsa-let-7g-3p, hsa-let-7g-5p, hsa-let-7i-5p, hsa-miR-1-3p, hsa-miR-1-5p, hsa-miR-100-5p, hsa-miR-101-3p, hsa-miR-101-5p, hsa-miR-103a-2-5p, hsa-miR-103a-3p, hsa-miR-105-5p, hsa-miR-106a-3p, hsa-miR-106a-5p, hsa-miR-106b-3p, hsa-miR-106b-5p, hsa-miR-107, hsa-miR-10a-5p, hsa-miR-10b-5p,
hsa-miR-1179, hsa-miR-1180-5p, hsa-miR-1183, hsa-miR-1197, hsa-miR-1200, hsa-miR-1202, hsa-miR-1205, hsa-miR-1206, hsa-miR-1208, hsa-miR-122-3p, hsa-miR-122-5p, hsa-miR-1226-3p, hsa-miR-1227-3p, hsa-miR-1227-5p, hsa-miR-1228-3p, hsa-miR-1229-3p, hsa-miR-1233-5p, hsa-miR-1234-3p, hsa-miR-1236-3p, hsa-miR-1237-3p, hsa-miR-124-3p, hsa-miR-1245b-3p, hsa-miR-1247-3p, hsa-miR-1248, hsa-miR-1249-5p,
hsa-miR-1250-3p, hsa-miR-1252-3p, hsa-miR-1253, hsa-miR-125a-3p, hsa-miR-125a-5p, hsa-miR-125b-2-3p, hsa-miR-125b-5p, hsa-miR-126-3p, hsa-miR-126-5p, hsa-miR-1262, hsa-miR-1267, hsa-miR-1268a, hsa-miR-1268b, hsa-miR-1273h-5p, hsa-miR-1276, hsa-miR-1277-5p, hsa-miR-128-1-5p, hsa-miR-128-2-5p, hsa-miR-128-3p, hsa-miR-1281, hsa-miR-1283, hsa-miR-1284, hsa-miR-1288-5p, hsa-miR-129-5p, hsa-miR-1292-3p,
hsa-miR-1293, hsa-miR-1296-3p, hsa-miR-1297, hsa-miR-1298-5p, hsa-miR-1301-3p, hsa-miR-1304-3p, hsa-miR-1305, hsa-miR-1307-3p, hsa-miR-130a-3p, hsa-miR-130a-5p, hsa-miR-130b-3p, hsa-miR-130b-5p, hsa-miR-132-3p, hsa-miR-1321, hsa-miR-1322, hsa-miR-1323, hsa-miR-133a-3p, hsa-miR-133b, hsa-miR-134-3p, hsa-miR-134-5p, hsa-miR-137-3p, hsa-miR-138-1-3p, hsa-miR-138-5p, hsa-miR-139-3p, hsa-miR-140-5p,
hsa-miR-141-3p, hsa-miR-141-5p, hsa-miR-142-3p, hsa-miR-142-5p, hsa-miR-143-3p, hsa-miR-144-3p, hsa-miR-145-5p, hsa-miR-1468-3p, hsa-miR-146a-5p, hsa-miR-146b-3p, hsa-miR-146b-5p, hsa-miR-147a, hsa-miR-148a-3p, hsa-miR-148a-5p, hsa-miR-148b-3p, hsa-miR-149-3p, hsa-miR-149-5p, hsa-miR-150-5p, hsa-miR-151a-3p, hsa-miR-151a-5p, hsa-miR-152-3p, hsa-miR-152-5p, hsa-miR-153-3p, hsa-miR-153-5p, hsa-miR-155-3p,
hsa-miR-155-5p, hsa-miR-15a-5p, hsa-miR-15b-5p, hsa-miR-16-1-3p, hsa-miR-16-2-3p, hsa-miR-16-5p, hsa-miR-17-3p, hsa-miR-17-5p, hsa-miR-181a-2-3p, hsa-miR-181a-5p, hsa-miR-181b-5p, hsa-miR-181c-3p, hsa-miR-181c-5p, hsa-miR-181d-5p, hsa-miR-182-5p, hsa-miR-1825, hsa-miR-1827, hsa-miR-183-5p, hsa-miR-184, hsa-miR-185-3p, hsa-miR-185-5p, hsa-miR-186-3p, hsa-miR-186-5p, hsa-miR-188-5p, hsa-miR-18a-3p,
hsa-miR-18a-5p, hsa-miR-18b-5p, hsa-miR-1909-3p, hsa-miR-190a-3p, hsa-miR-191-3p, hsa-miR-1910-3p, hsa-miR-1911-3p, hsa-miR-1913, hsa-miR-1914-3p, hsa-miR-192-3p, hsa-miR-192-5p, hsa-miR-193a-3p, hsa-miR-193b-3p, hsa-miR-194-3p, hsa-miR-195-3p, hsa-miR-195-5p, hsa-miR-196a-3p, hsa-miR-196b-5p, hsa-miR-197-3p, hsa-miR-1972, hsa-miR-1976, hsa-miR-198, hsa-miR-199a-3p, hsa-miR-199a-5p, hsa-miR-199b-3p,
hsa-miR-199b-5p, hsa-miR-19a-3p, hsa-miR-19a-5p, hsa-miR-19b-1-5p, hsa-miR-19b-2-5p, hsa-miR-19b-3p, hsa-miR-200a-3p, hsa-miR-200b-3p, hsa-miR-200c-3p, hsa-miR-200c-5p, hsa-miR-202-3p, hsa-miR-203a-3p, hsa-miR-204-5p, hsa-miR-205-3p, hsa-miR-205-5p, hsa-miR-2054, hsa-miR-206, hsa-miR-208a-3p, hsa-miR-20a-5p, hsa-miR-20b-5p, hsa-miR-21-5p, hsa-miR-210-3p, hsa-miR-211-3p, hsa-miR-211-5p, hsa-miR-2110,
hsa-miR-2115-3p, hsa-miR-2117, hsa-miR-212-5p, hsa-miR-214-3p, hsa-miR-214-5p, hsa-miR-215-3p, hsa-miR-215-5p, hsa-miR-216a-3p, hsa-miR-216a-5p, hsa-miR-216b-3p, hsa-miR-217-5p, hsa-miR-218-5p, hsa-miR-219a-1-3p, hsa-miR-219b-3p, hsa-miR-22-3p, hsa-miR-221-3p, hsa-miR-222-3p, hsa-miR-222-5p, hsa-miR-223-3p, hsa-miR-223-5p, hsa-miR-224-5p, hsa-miR-2276-3p, hsa-miR-2276-5p, hsa-miR-2278, hsa-miR-2355-5p,
hsa-miR-23a-3p, hsa-miR-23b-3p, hsa-miR-23c, hsa-miR-24-3p, hsa-miR-2467-3p, hsa-miR-25-3p, hsa-miR-2682-3p, hsa-miR-2682-5p, hsa-miR-26a-5p, hsa-miR-26b-3p, hsa-miR-26b-5p, hsa-miR-27a-3p, hsa-miR-27a-5p, hsa-miR-27b-3p, hsa-miR-28-5p, hsa-miR-2861, hsa-miR-296-3p, hsa-miR-296-5p, hsa-miR-297, hsa-miR-298, hsa-miR-299-3p, hsa-miR-299-5p, hsa-miR-29a-3p, hsa-miR-29a-5p, hsa-miR-29b-1-5p,
hsa-miR-29b-3p, hsa-miR-29c-3p, hsa-miR-301a-3p, hsa-miR-301b-3p, hsa-miR-302a-3p, hsa-miR-302a-5p, hsa-miR-302b-3p, hsa-miR-302b-5p, hsa-miR-302c-3p, hsa-miR-302c-5p, hsa-miR-302d-3p, hsa-miR-302d-5p, hsa-miR-302e, hsa-miR-302f, hsa-miR-3064-3p, hsa-miR-3064-5p, hsa-miR-3065-5p, hsa-miR-3074-3p, hsa-miR-30a-3p, hsa-miR-30a-5p, hsa-miR-30b-3p, hsa-miR-30c-1-3p, hsa-miR-30c-2-3p, hsa-miR-30c-5p, hsa-miR-31-3p,
hsa-miR-31-5p, hsa-miR-3120-5p, hsa-miR-3121-3p, hsa-miR-3121-5p, hsa-miR-3122, hsa-miR-3123, hsa-miR-3124-3p, hsa-miR-3125, hsa-miR-3126-5p, hsa-miR-3127-3p, hsa-miR-3128, hsa-miR-3129-5p, hsa-miR-3137, hsa-miR-3139, hsa-miR-3140-5p, hsa-miR-3143, hsa-miR-3148, hsa-miR-3149, hsa-miR-3150b-3p, hsa-miR-3151-5p, hsa-miR-3152-3p, hsa-miR-3152-5p, hsa-miR-3153, hsa-miR-3158-5p, hsa-miR-3160-3p,
hsa-miR-3163, hsa-miR-3164, hsa-miR-3165, hsa-miR-3174, hsa-miR-3177-5p, hsa-miR-3179, hsa-miR-3180-5p, hsa-miR-3184-5p, hsa-miR-3191-5p, hsa-miR-32-5p, hsa-miR-3202, hsa-miR-320a-3p, hsa-miR-320b, hsa-miR-320c, hsa-miR-324-3p, hsa-miR-324-5p, hsa-miR-326, hsa-miR-328-3p, hsa-miR-329-3p, hsa-miR-329-5p, hsa-miR-330-3p, hsa-miR-330-5p, hsa-miR-331-3p, hsa-miR-335-3p, hsa-miR-335-5p,
hsa-miR-338-3p, hsa-miR-339-3p, hsa-miR-33a-3p, hsa-miR-33a-5p, hsa-miR-340-3p, hsa-miR-340-5p, hsa-miR-345-3p, hsa-miR-346, hsa-miR-34a-3p, hsa-miR-34a-5p, hsa-miR-34b-3p, hsa-miR-34b-5p, hsa-miR-3529-3p, hsa-miR-3606-3p, hsa-miR-3609, hsa-miR-361-5p, hsa-miR-3612, hsa-miR-3613-3p, hsa-miR-3616-5p, hsa-miR-3617-5p, hsa-miR-3619-5p, hsa-miR-362-3p, hsa-miR-363-3p, hsa-miR-363-5p, hsa-miR-3646,
hsa-miR-3652, hsa-miR-3654, hsa-miR-365a-3p, hsa-miR-365b-3p, hsa-miR-3662, hsa-miR-3664-5p, hsa-miR-3665, hsa-miR-3666, hsa-miR-3667-3p, hsa-miR-3668, hsa-miR-367-3p, hsa-miR-367-5p, hsa-miR-3671, hsa-miR-3672, hsa-miR-3677-5p, hsa-miR-3680-3p, hsa-miR-3680-5p, hsa-miR-3681-3p, hsa-miR-3682-3p, hsa-miR-3685, hsa-miR-3686, hsa-miR-3689a-3p, hsa-miR-3689b-3p, hsa-miR-3689c, hsa-miR-3689d,
hsa-miR-369-3p, hsa-miR-3690, hsa-miR-3691-3p, hsa-miR-3692-3p, hsa-miR-3714, hsa-miR-371a-5p, hsa-miR-371b-5p, hsa-miR-372-3p, hsa-miR-372-5p, hsa-miR-373-3p, hsa-miR-373-5p, hsa-miR-374a-3p, hsa-miR-374a-5p, hsa-miR-374b-3p, hsa-miR-374b-5p, hsa-miR-374c-3p, hsa-miR-375-3p, hsa-miR-376a-3p, hsa-miR-376b-3p, hsa-miR-376c-3p, hsa-miR-377-3p, hsa-miR-377-5p, hsa-miR-378a-3p, hsa-miR-378a-5p, hsa-miR-378b,
hsa-miR-378c, hsa-miR-378d, hsa-miR-378e, hsa-miR-378f, hsa-miR-378h, hsa-miR-378i, hsa-miR-379-3p, hsa-miR-380-3p, hsa-miR-382-3p, hsa-miR-383-3p, hsa-miR-383-5p, hsa-miR-384, hsa-miR-3913-5p, hsa-miR-3916, hsa-miR-3919, hsa-miR-3920, hsa-miR-3924, hsa-miR-3925-3p, hsa-miR-3927-3p, hsa-miR-3929, hsa-miR-3935, hsa-miR-3941, hsa-miR-3942-3p, hsa-miR-3972, hsa-miR-3974,
hsa-miR-3976, hsa-miR-3978, hsa-miR-409-3p, hsa-miR-410-3p, hsa-miR-411-3p, hsa-miR-411-5p, hsa-miR-412-3p, hsa-miR-421, hsa-miR-422a, hsa-miR-423-3p, hsa-miR-423-5p, hsa-miR-424-5p, hsa-miR-4252, hsa-miR-4254, hsa-miR-4257, hsa-miR-4261, hsa-miR-4262, hsa-miR-4263, hsa-miR-4269, hsa-miR-4270, hsa-miR-4271, hsa-miR-4275, hsa-miR-4276, hsa-miR-4279, hsa-miR-4282,
hsa-miR-4284, hsa-miR-4286, hsa-miR-4287, hsa-miR-4288, hsa-miR-429, hsa-miR-4291, hsa-miR-4292, hsa-miR-4294, hsa-miR-4295, hsa-miR-4302, hsa-miR-4306, hsa-miR-4308, hsa-miR-4310, hsa-miR-4312, hsa-miR-4318, hsa-miR-4324, hsa-miR-4328, hsa-miR-433-3p, hsa-miR-4418, hsa-miR-4422, hsa-miR-4423-5p, hsa-miR-4424, hsa-miR-4428, hsa-miR-4430, hsa-miR-4433b-3p,
hsa-miR-4434, hsa-miR-4436a, hsa-miR-4438, hsa-miR-4441, hsa-miR-4450, hsa-miR-4451, hsa-miR-4452, hsa-miR-4454, hsa-miR-4456, hsa-miR-4457, hsa-miR-4458, hsa-miR-4460, hsa-miR-4463, hsa-miR-4464, hsa-miR-4465, hsa-miR-4469, hsa-miR-4470, hsa-miR-4474-5p, hsa-miR-4477a, hsa-miR-4478, hsa-miR-4481, hsa-miR-4482-3p, hsa-miR-4483, hsa-miR-4485-5p, hsa-miR-4486,
hsa-miR-4487, hsa-miR-4490, hsa-miR-4493, hsa-miR-4495, hsa-miR-4497, hsa-miR-4499, hsa-miR-449a, hsa-miR-449b-5p, hsa-miR-449c-5p, hsa-miR-4500, hsa-miR-4505, hsa-miR-4509, hsa-miR-450a-1-3p, hsa-miR-450b-5p, hsa-miR-4510, hsa-miR-4512, hsa-miR-4514, hsa-miR-4516, hsa-miR-451a, hsa-miR-451b, hsa-miR-452-3p, hsa-miR-4522, hsa-miR-4524a-3p, hsa-miR-4524a-5p, hsa-miR-4524b-3p,
hsa-miR-4524b-5p, hsa-miR-4527, hsa-miR-4528, hsa-miR-4530, hsa-miR-4533, hsa-miR-4536-5p, hsa-miR-4537, hsa-miR-454-3p, hsa-miR-455-3p, hsa-miR-455-5p, hsa-miR-4635, hsa-miR-4637, hsa-miR-4638-3p, hsa-miR-4638-5p, hsa-miR-4639-3p, hsa-miR-4639-5p, hsa-miR-4640-5p, hsa-miR-4643, hsa-miR-4644, hsa-miR-4645-5p, hsa-miR-4648, hsa-miR-4649-3p, hsa-miR-4654, hsa-miR-4655-5p, hsa-miR-4659a-3p,
hsa-miR-4659b-3p, hsa-miR-466, hsa-miR-4662a-5p, hsa-miR-4666b, hsa-miR-4667-5p, hsa-miR-4668-5p, hsa-miR-4670-3p, hsa-miR-4670-5p, hsa-miR-4672, hsa-miR-4673, hsa-miR-4680-3p, hsa-miR-4680-5p, hsa-miR-4682, hsa-miR-4685-3p, hsa-miR-4689, hsa-miR-4691-5p, hsa-miR-4692, hsa-miR-4693-3p, hsa-miR-4699-3p, hsa-miR-4700-5p, hsa-miR-4701-3p, hsa-miR-4705, hsa-miR-4707-3p, hsa-miR-4709-5p, hsa-miR-4712-3p,
hsa-miR-4714-5p, hsa-miR-4715-3p, hsa-miR-4716-3p, hsa-miR-4717-3p, hsa-miR-4719, hsa-miR-4722-3p, hsa-miR-4725-3p, hsa-miR-4725-5p, hsa-miR-4726-5p, hsa-miR-4727-3p, hsa-miR-4728-5p, hsa-miR-4729, hsa-miR-4731-3p, hsa-miR-4731-5p, hsa-miR-4733-3p, hsa-miR-4735-3p, hsa-miR-4735-5p, hsa-miR-4736, hsa-miR-4739, hsa-miR-4742-3p, hsa-miR-4742-5p, hsa-miR-4743-5p, hsa-miR-4744, hsa-miR-4745-5p, hsa-miR-4747-5p,
hsa-miR-4748, hsa-miR-4749-3p, hsa-miR-4753-3p, hsa-miR-4755-3p, hsa-miR-4755-5p, hsa-miR-4756-3p, hsa-miR-4756-5p, hsa-miR-4757-3p, hsa-miR-4757-5p, hsa-miR-4762-5p, hsa-miR-4763-5p, hsa-miR-4768-5p, hsa-miR-4769-5p, hsa-miR-4770, hsa-miR-4772-3p, hsa-miR-4774-3p, hsa-miR-4775, hsa-miR-4776-3p, hsa-miR-4778-3p, hsa-miR-4781-3p, hsa-miR-4784, hsa-miR-4786-3p, hsa-miR-4789-3p, hsa-miR-4789-5p, hsa-miR-4793-3p,
hsa-miR-4793-5p, hsa-miR-4795-5p, hsa-miR-4797-5p, hsa-miR-4798-5p, hsa-miR-4799-5p, hsa-miR-4801, hsa-miR-483-3p, hsa-miR-484, hsa-miR-485-5p, hsa-miR-486-5p, hsa-miR-487b-3p, hsa-miR-488-3p, hsa-miR-490-3p, hsa-miR-491-5p, hsa-miR-493-5p, hsa-miR-494-3p, hsa-miR-495-3p, hsa-miR-496, hsa-miR-497-3p, hsa-miR-497-5p, hsa-miR-499a-5p, hsa-miR-5000-3p, hsa-miR-5003-3p, hsa-miR-5003-5p, hsa-miR-5006-3p,
hsa-miR-5006-5p, hsa-miR-5008-5p, hsa-miR-5010-3p, hsa-miR-5011-3p, hsa-miR-5011-5p, hsa-miR-503-5p, hsa-miR-504-3p, hsa-miR-504-5p, hsa-miR-505-3p, hsa-miR-506-3p, hsa-miR-506-5p, hsa-miR-507, hsa-miR-508-5p, hsa-miR-5089-3p, hsa-miR-5089-5p, hsa-miR-509-3-5p, hsa-miR-509-5p, hsa-miR-5091, hsa-miR-5094, hsa-miR-512-3p, hsa-miR-513a-3p, hsa-miR-513b-5p, hsa-miR-513c-3p, hsa-miR-513c-5p, hsa-miR-514b-5p,
hsa-miR-515-5p, hsa-miR-516b-5p, hsa-miR-518a-5p, hsa-miR-518c-5p, hsa-miR-5190, hsa-miR-5192, hsa-miR-5193, hsa-miR-5194, hsa-miR-5195-3p, hsa-miR-5196-3p, hsa-miR-5196-5p, hsa-miR-5197-3p, hsa-miR-5197-5p, hsa-miR-519a-3p, hsa-miR-519b-3p, hsa-miR-519c-3p, hsa-miR-519d-3p, hsa-miR-519d-5p, hsa-miR-519e-5p, hsa-miR-520a-3p, hsa-miR-520a-5p, hsa-miR-520b-3p, hsa-miR-520c-3p, hsa-miR-520d-3p, hsa-miR-520e-3p,
hsa-miR-520f-5p, hsa-miR-520g-3p, hsa-miR-520h, hsa-miR-525-5p, hsa-miR-526b-3p, hsa-miR-527, hsa-miR-541-3p, hsa-miR-542-3p, hsa-miR-543, hsa-miR-544b, hsa-miR-545-3p, hsa-miR-548a-3p, hsa-miR-548aa, hsa-miR-548ae-3p, hsa-miR-548ah-3p, hsa-miR-548ah-5p, hsa-miR-548aj-3p, hsa-miR-548am-3p, hsa-miR-548an, hsa-miR-548ap-3p, hsa-miR-548aq-3p, hsa-miR-548ar-3p, hsa-miR-548as-3p, hsa-miR-548at-3p, hsa-miR-548at-5p,
hsa-miR-548av-3p, hsa-miR-548aw, hsa-miR-548ay-3p, hsa-miR-548az-3p, hsa-miR-548az-5p, hsa-miR-548c-3p, hsa-miR-548e-3p, hsa-miR-548e-5p, hsa-miR-548f-3p, hsa-miR-548g-3p, hsa-miR-548j-3p, hsa-miR-548n, hsa-miR-548o-3p, hsa-miR-548p, hsa-miR-548t-3p, hsa-miR-548t-5p, hsa-miR-548u, hsa-miR-548x-3p, hsa-miR-552-5p, hsa-miR-557, hsa-miR-5571-3p, hsa-miR-558, hsa-miR-5580-5p, hsa-miR-5582-5p, hsa-miR-5583-3p,
hsa-miR-5584-3p, hsa-miR-5586-3p, hsa-miR-5587-5p, hsa-miR-5589-3p, hsa-miR-5589-5p, hsa-miR-5590-5p, hsa-miR-561-5p, hsa-miR-562, hsa-miR-567, hsa-miR-568, hsa-miR-5680, hsa-miR-5681a, hsa-miR-5681b, hsa-miR-5682, hsa-miR-5683, hsa-miR-5688, hsa-miR-569, hsa-miR-5692a, hsa-miR-5692b, hsa-miR-5692c, hsa-miR-5693, hsa-miR-5694, hsa-miR-5695, hsa-miR-5696, hsa-miR-5697,
hsa-miR-570-3p, hsa-miR-5703, hsa-miR-571, hsa-miR-573, hsa-miR-574-3p, hsa-miR-576-3p, hsa-miR-576-5p, hsa-miR-577, hsa-miR-5787, hsa-miR-579-3p, hsa-miR-580-3p, hsa-miR-582-5p, hsa-miR-584-3p, hsa-miR-585-3p, hsa-miR-585-5p, hsa-miR-589-3p, hsa-miR-590-3p, hsa-miR-590-5p, hsa-miR-593-3p, hsa-miR-595, hsa-miR-598-5p, hsa-miR-600, hsa-miR-603, hsa-miR-605-3p, hsa-miR-607,
hsa-miR-6072, hsa-miR-6074, hsa-miR-6079, hsa-miR-6081, hsa-miR-6083, hsa-miR-6086, hsa-miR-6088, hsa-miR-6089, hsa-miR-612, hsa-miR-6124, hsa-miR-6126, hsa-miR-6127, hsa-miR-6129, hsa-miR-6130, hsa-miR-6132, hsa-miR-6133, hsa-miR-6134, hsa-miR-615-3p, hsa-miR-616-5p, hsa-miR-618, hsa-miR-619-5p, hsa-miR-624-3p, hsa-miR-625-3p, hsa-miR-625-5p, hsa-miR-627-3p,
hsa-miR-629-3p, hsa-miR-632, hsa-miR-633, hsa-miR-634, hsa-miR-637, hsa-miR-641, hsa-miR-642a-3p, hsa-miR-642a-5p, hsa-miR-642b-3p, hsa-miR-643, hsa-miR-646, hsa-miR-647, hsa-miR-648, hsa-miR-649, hsa-miR-6499-3p, hsa-miR-650, hsa-miR-6501-5p, hsa-miR-6503-3p, hsa-miR-6503-5p, hsa-miR-6504-3p, hsa-miR-6504-5p, hsa-miR-6506-5p, hsa-miR-6508-3p, hsa-miR-651-3p, hsa-miR-6510-3p,
hsa-miR-6510-5p, hsa-miR-6511a-5p, hsa-miR-6511b-5p, hsa-miR-6512-3p, hsa-miR-6513-5p, hsa-miR-6514-3p, hsa-miR-6515-3p, hsa-miR-6515-5p, hsa-miR-6516-5p, hsa-miR-652-3p, hsa-miR-654-3p, hsa-miR-654-5p, hsa-miR-656-3p, hsa-miR-657, hsa-miR-660-3p, hsa-miR-661, hsa-miR-663a, hsa-miR-664b-3p, hsa-miR-665, hsa-miR-668-3p, hsa-miR-670-3p, hsa-miR-670-5p, hsa-miR-671-5p, hsa-miR-6715b-5p, hsa-miR-6716-5p,
hsa-miR-6720-5p, hsa-miR-6722-3p, hsa-miR-6722-5p, hsa-miR-6727-3p, hsa-miR-6730-5p, hsa-miR-6731-3p, hsa-miR-6731-5p, hsa-miR-6733-3p, hsa-miR-6733-5p, hsa-miR-6734-3p, hsa-miR-6734-5p, hsa-miR-6736-5p, hsa-miR-6738-5p, hsa-miR-6739-5p, hsa-miR-6740-3p, hsa-miR-6741-3p, hsa-miR-6742-3p, hsa-miR-6742-5p, hsa-miR-6744-3p, hsa-miR-6745, hsa-miR-6747-3p, hsa-miR-6748-5p, hsa-miR-6749-3p, hsa-miR-675-3p, hsa-miR-675-5p,
hsa-miR-6752-3p, hsa-miR-6753-5p, hsa-miR-6754-3p, hsa-miR-6754-5p, hsa-miR-6755-5p, hsa-miR-6756-3p, hsa-miR-6756-5p, hsa-miR-6757-3p, hsa-miR-6758-5p, hsa-miR-6759-3p, hsa-miR-6759-5p, hsa-miR-6760-3p, hsa-miR-6760-5p, hsa-miR-6762-5p, hsa-miR-6764-3p, hsa-miR-6766-5p, hsa-miR-6769a-5p, hsa-miR-6769b-5p, hsa-miR-6773-3p, hsa-miR-6776-5p, hsa-miR-6777-5p, hsa-miR-6778-3p, hsa-miR-6778-5p, hsa-miR-6779-5p, hsa-miR-6780a-5p,
hsa-miR-6780b-5p, hsa-miR-6781-3p, hsa-miR-6781-5p, hsa-miR-6785-5p, hsa-miR-6788-5p, hsa-miR-6790-3p, hsa-miR-6791-3p, hsa-miR-6791-5p, hsa-miR-6792-3p, hsa-miR-6793-3p, hsa-miR-6793-5p, hsa-miR-6794-3p, hsa-miR-6794-5p, hsa-miR-6796-3p, hsa-miR-6797-5p, hsa-miR-6798-5p, hsa-miR-6799-5p, hsa-miR-6804-5p, hsa-miR-6806-5p, hsa-miR-6807-3p, hsa-miR-6807-5p, hsa-miR-6808-5p, hsa-miR-6809-3p, hsa-miR-6809-5p, hsa-miR-6811-3p,
hsa-miR-6811-5p, hsa-miR-6815-3p, hsa-miR-6817-3p, hsa-miR-6818-3p, hsa-miR-6819-3p, hsa-miR-6820-3p, hsa-miR-6821-3p, hsa-miR-6821-5p, hsa-miR-6824-3p, hsa-miR-6825-5p, hsa-miR-6827-3p, hsa-miR-6827-5p, hsa-miR-6828-5p, hsa-miR-6829-3p, hsa-miR-6831-3p, hsa-miR-6831-5p, hsa-miR-6832-3p, hsa-miR-6832-5p, hsa-miR-6833-3p, hsa-miR-6835-3p, hsa-miR-6836-3p, hsa-miR-6836-5p, hsa-miR-6837-3p, hsa-miR-6838-5p, hsa-miR-6840-3p,
hsa-miR-6842-3p, hsa-miR-6844, hsa-miR-6845-5p, hsa-miR-6847-3p, hsa-miR-6847-5p, hsa-miR-6849-3p, hsa-miR-6851-5p, hsa-miR-6852-5p, hsa-miR-6853-3p, hsa-miR-6853-5p, hsa-miR-6856-5p, hsa-miR-6857-5p, hsa-miR-6859-3p, hsa-miR-6859-5p, hsa-miR-6864-3p, hsa-miR-6866-3p, hsa-miR-6867-3p, hsa-miR-6868-3p, hsa-miR-6870-3p, hsa-miR-6871-3p, hsa-miR-6871-5p, hsa-miR-6872-3p, hsa-miR-6873-3p, hsa-miR-6873-5p, hsa-miR-6875-3p,
hsa-miR-6875-5p, hsa-miR-6877-3p, hsa-miR-6877-5p, hsa-miR-6878-3p, hsa-miR-6880-5p, hsa-miR-6881-3p, hsa-miR-6882-5p, hsa-miR-6883-5p, hsa-miR-6884-5p, hsa-miR-6885-3p, hsa-miR-6888-3p, hsa-miR-6889-5p, hsa-miR-6890-3p, hsa-miR-6891-3p, hsa-miR-6892-3p, hsa-miR-6893-5p, hsa-miR-6894-3p, hsa-miR-6894-5p, hsa-miR-6895-3p, hsa-miR-6895-5p, hsa-miR-7-1-3p, hsa-miR-7-2-3p, hsa-miR-7-5p, hsa-miR-708-3p, hsa-miR-708-5p,
hsa-miR-7106-5p, hsa-miR-7107-5p, hsa-miR-7109-3p, hsa-miR-711, hsa-miR-7110-3p, hsa-miR-7113-3p, hsa-miR-7114-3p, hsa-miR-7151-3p, hsa-miR-7154-3p, hsa-miR-7157-5p, hsa-miR-7159-3p, hsa-miR-7159-5p, hsa-miR-7160-3p, hsa-miR-7160-5p, hsa-miR-7161-5p, hsa-miR-718, hsa-miR-744-3p, hsa-miR-744-5p, hsa-miR-759, hsa-miR-761, hsa-miR-764, hsa-miR-765, hsa-miR-766-3p, hsa-miR-766-5p, hsa-miR-7703,
hsa-miR-7847-3p, hsa-miR-7852-3p, hsa-miR-7853-5p, hsa-miR-7854-3p, hsa-miR-7977, hsa-miR-8055, hsa-miR-8064, hsa-miR-8068, hsa-miR-8077, hsa-miR-8080, hsa-miR-8084, hsa-miR-8085, hsa-miR-8089, hsa-miR-8485, hsa-miR-873-3p, hsa-miR-873-5p, hsa-miR-877-3p, hsa-miR-887-5p, hsa-miR-889-3p, hsa-miR-891b, hsa-miR-892b, hsa-miR-892c-5p, hsa-miR-9-5p, hsa-miR-922, hsa-miR-92a-2-5p,
hsa-miR-92a-3p, hsa-miR-92b-3p, hsa-miR-93-5p, hsa-miR-935, hsa-miR-936, hsa-miR-940, hsa-miR-942-3p, hsa-miR-942-5p, hsa-miR-95-5p, hsa-miR-98-5p, hsa-miR-99a-5p, hsa-miR-99b-5p
